microRNA set: CHO Cells
Species: Mus musculus
Database: miEAA, miRWalk Organs mature

microRNAs (1):
- mmu-miR-466h-5p
